Organism: Homo sapiens
Source: Enrichr library DisGeNET
Set type: genes associated with a disease
Resource: https://www.disgenet.org

Genes (104):
ABCC9, ADNP, ALDH18A1, AMER1, APC2, ARNT2, ASXL1, ATIC, B3GALT6, B3GAT3, B3GLCT, BRAF, BRWD3, CCND2, CDKL5, CDKN1C, CHST3, CKAP2L, COL27A1, COL2A1, CPT2, D2HGDH, DPH1, DVL1, DVL3,
DYNC1H1, EBF3, EFEMP2, ERF, FAM111A, FBN1, FLNA, FLNB, FOXP1, FUCA1, FZD2, GCDH, GNE, GNS, HERC1, IARS2, IGF2, INPP5E, ITGA3, KCNJ1, KIDINS220, KIF7, LBR, LMNA, LRP4,
LRPPRC, MAB21L2, MED12, MED13L, MID1, MYH3, NAA10, NALCN, NANS, NFIX, NPR2, NRAS, NSD1, OPHN1, PAM16, PDGFRB, PEPD, PIGL, PIK3R1, PLA2G6, PMM2, POC1A, POU1F1, PPP1CB, PRKD1,
PTDSS1, PURA, PYCR1, RMRP, RPS6KA3, SERPINH1, SETBP1, SETD2, SH3PXD2B, SHOC2, SKIC2, SKIC3, SMG9, SMOC1, SNX14, SP7, SPECC1L, STAT3, SUMF1, TAPT1, TBCE, UNC80, UPF3B, USP9X, VPS33A,
WAC, WNT5A, ZBTB18, ZMPSTE24

Gene list: Bulging forehead
